# Lilly 53857

Organism: Homo sapiens
Source: DSigDB
Evidence: PubChem bioassay activity

Targets (1):
- EHMT2 (euchromatic histone lysine methyltransferase 2): Potency 44.6684 uM
